# 5'-deoxynucleotidase activity

Organism: Escherichia coli K-12
Source: Gene Ontology annotations
Aspect: molecular function
Evidence codes: EXP inferred from experiment; IBA biological aspect of ancestor; IDA direct assay; IEA electronic annotation

Catalysis of the reaction: a 2'-deoxyribonucleoside 5'-phosphate + H2O = a 2'-deoxyribonucleoside + phosphate.

Genes annotated directly (4):
- yfbR (dCMP phosphohydrolase): enables, IDA PMID:15489502; EXP PMID:18353368; IEA; IBA
- yjjG (pyrimidine 5'-nucleotidase YjjG): enables, EXP PMID:15489502; EXP PMID:17286574; IEA
- yfdR (5'-deoxynucleotidase): enables, IDA PMID:18353368
- umpG (broad specificity 5'(3')-nucleotidase and polyphosphatase): enables, IEA

Identifier: GO:0002953
Parent terms: is a 5'-nucleotidase activity
